nucleotide-activated protein kinase complex
Aspergillus nidulans FGSC A4, Gene Ontology annotations

A protein complex that possesses nucleotide-dependent protein kinase activity. The nucleotide can be AMP (in S. pombe and human) or ADP (in S. cerevisiae).

Identifier: GO:0031588
Parent terms: is a intracellular protein-containing complex; is a protein kinase complex
Aspect: cellular component
Evidence codes: IBA biological aspect of ancestor; IEA electronic annotation

Genes annotated directly (4):
- ANIA_04988 (carbohydrate-binding module family 48 protein): part of, IBA
- ANIA_06570 (putative Snf1 kinase complex beta-subunit Gal83): part of, IBA; IEA
- ANIA_07695 (serine/threonine-protein kinase): part of, IEA
- snf4 (AMP-activated serine/threonine-protein kinase regulatory subunit SNF4): part of, IBA; IEA
